Organism: Homo sapiens
Source: GenCC gene-disease validity submissions

Genes (1):
- KRT10 (keratin 10): strong (autosomal dominant, Ambry Genetics); strong (autosomal dominant, PanelApp Australia) PMID:16505000 PMID:18219278

Disease: epidermolytic hyperkeratosis 2A, autosomal dominant
Identifier: MONDO:0700248
